microRNA set: intrinsic apoptotic signaling pathway in response to oxidative stress
Species: Homo sapiens
Database: miEAA, miRPathDB GO Biological process mature

microRNAs (30):
hsa-miR-125a-5p, hsa-miR-125b-5p, hsa-miR-126-3p, hsa-miR-1302, hsa-miR-133b, hsa-miR-138-5p, hsa-miR-141-3p, hsa-miR-148b-5p, hsa-miR-153-3p, hsa-miR-155-5p, hsa-miR-181a-5p, hsa-miR-181b-5p, hsa-miR-184, hsa-miR-200c-3p, hsa-miR-203a-3p, hsa-miR-206, hsa-miR-210-3p, hsa-miR-22-3p, hsa-miR-26a-5p, hsa-miR-27a-3p, hsa-miR-378a-3p, hsa-miR-378b, hsa-miR-422a, hsa-miR-429, hsa-miR-451a,
hsa-miR-4638-3p, hsa-miR-494-3p, hsa-miR-615-3p, hsa-miR-625-3p, hsa-miR-708-5p
